DPP6 (Homo sapiens): relations recorded in curated interaction databases

DPP6 interacts with APOL2 (BioGRID) [PMID 33961781]; ATP5MC1 (BioGRID) [PMID 33961781]; CSGALNACT2 (BioGRID) [PMID 33961781]; DNAAF2 (IntAct/BioGRID) [PMID 26186194, 28514442, 33961781]; GPM6A (BioGRID) [PMID 33961781]; HAX1 (IntAct/BioGRID) [PMID 26186194, 28514442]; HNRNPL (BioGRID) [PMID 28611215]; ITIH2 (BioGRID) [PMID 33961781]; KCND2 (BioGRID) [PMID 15454437, 23692269]; MYO10 (BioGRID) [PMID 23912628]; NUDT9 (BioGRID) [PMID 33961781]; PCDHGA7 (BioGRID) [PMID 33961781]; PHB1 (IntAct) [PMID 20195357]; PLG (BioGRID) [PMID 33961781]; POMGNT2 (BioGRID) [PMID 33961781]; PRNP (HPRD) [PMID 15146195]; UXS1 (BioGRID) [PMID 33961781].